Organism: Mus musculus
Source: miEAA, GO Annotations indirect mature

microRNAs (52):
- mmu-miR-3057-3p
- mmu-miR-3082-5p
- mmu-miR-466p-5p
- mmu-miR-466e-5p
- mmu-miR-669c-3p
- mmu-miR-1187
- mmu-miR-324-3p
- mmu-miR-467f
- mmu-miR-466i-5p
- mmu-miR-375-3p
- mmu-miR-466i-3p
- mmu-miR-362-3p
- mmu-miR-29b-1-5p
- mmu-miR-362-5p
- mmu-miR-132-3p
- mmu-miR-410-3p
- mmu-miR-511-3p
- mmu-miR-592-5p
- mmu-miR-149-5p
- mmu-miR-466d-5p
- mmu-miR-125b-2-3p
- mmu-miR-340-5p
- mmu-miR-329-3p
- mmu-miR-297c-5p
- mmu-miR-3091-5p
- mmu-miR-1198-5p
- mmu-miR-568
- mmu-miR-124-3p
- mmu-miR-802-5p
- mmu-miR-34b-5p
- mmu-miR-466k
- mmu-miR-122-5p
- mmu-miR-466f-3p
- mmu-miR-804
- mmu-miR-223-3p
- mmu-miR-665-3p
- mmu-miR-466l-5p
- mmu-miR-297a-5p
- mmu-miR-188-3p
- mmu-miR-669n
- mmu-miR-26a-5p
- mmu-miR-7b-5p
- mmu-miR-344d-3p
- mmu-miR-224-5p
- mmu-miR-297b-5p
- mmu-miR-344e-3p
- mmu-miR-466q
- mmu-miR-2183
- mmu-miR-466a-5p
- mmu-miR-30e-5p
- mmu-miR-466n-5p
- mmu-miR-139-5p

microRNA set: kidney morphogenesis (GO:0060993)
